# deadenylation-independent decapping of nuclear-transcribed mRNA

Organism: Macaca mulatta
Source: Gene Ontology annotations
Aspect: biological process
Evidence codes: IBA biological aspect of ancestor; IEA electronic annotation

Cleavage of the 5'-cap of a nuclear-transcribed mRNA that is independent of poly(A) tail shortening.

Genes annotated directly (5):
- EDC4 (enhancer of mRNA decapping 4): involved in, IEA; IBA
- DCP1B (decapping mRNA 1B): involved in, IBA
- EDC3 (enhancer of mRNA decapping 3): involved in, IBA; IEA
- CNOT4 (CCR4-NOT transcription complex subunit 4): involved in, IBA
- DCP1A (decapping mRNA 1A): involved in, IBA

Identifier: GO:0031087
Synonyms: deadenylylation-independent decapping
Parent terms: is a mRNA methylguanosine-cap decapping; part of nuclear-transcribed mRNA catabolic process, deadenylation-independent decay
